Organism: Bos taurus
Source: Gene Ontology annotations
Aspect: molecular function
Evidence codes: ISS sequence or structural similarity

Genes annotated directly (1):
- METTL2A: enables, ISS

Further genes annotated to more specific terms (6):
- TRMT13
- NSUN3 (NOP2/Sun RNA methyltransferase 3)
- NSUN2 (NOP2/Sun RNA methyltransferase 2)
- METTL8
- TRDMT1
- METTL6

GO term: tRNA (cytidine) methyltransferase activity
Catalysis of the reaction: S-adenosyl-L-methionine + tRNA = S-adenosyl-L-homocysteine + tRNA containing methylcytosine.
Identifier: GO:0016427
Synonyms: tRNA (cytosine) methyltransferase activity
Parent terms: is a tRNA methyltransferase activity; is a S-adenosylmethionine-dependent methyltransferase activity
Child terms with annotated genes: tRNA (cytidine-N5)-methyltransferase activity (3); tRNA (cytidine-N3)-methyltransferase activity (3); tRNA (cytidine(4)/adenine(4)-2'-O-ribose)-methyltransferase activity (1)
